periventricular stratum of r9Tr
Mus musculus (genes given as human orthologs), Harmonizome dataset Allen Brain Atlas Adult Mouse Brain Tissue Gene Expression Profiles

Set type: tissue
Association: gene-tissue associations by differential expression of gene across tissues
Measurement: gene expression by in situ hybridization

High expression (675):
WIF1, NPFF, PUS7, HOXA2, WT1, SNX3, SLC6A16, CAPNS1, OAT, TAGLN2, RBMS3, SH2D4A, VIT, MGAT4A, PSMF1, A4GALT, PLIN2, MGAM, NTRK3, FZD10, NSDHL, KCNA5, PARN, USP22, PACSIN3,
CHRNB1, NCAPH2, HOXB2, TXN, TASL, FARSB, MSMO1, ELP3, PANX1, POMGNT2, PHOX2B, HYPK, ACP1, FUNDC1, AGTPBP1, SLC35H1, SEMA6D, CUL4B, TLR7, LRRC8E, FAAP20, UHMK1, ATP9B, TAAR9, LCMT2,
CREB3L2, SYF2, IZUMO1R, MIER3, ANKRD6, CFDP1, PTOV1, ZBTB4, MPP1, KLHL34, FASN, MAPK11, LEPROT, ZFHX4, C1orf53, ZFTRAF1, HOXB5, SEC23A, GPER1, PIRT, SUCNR1, ASB2, AKR1B1, ZNF827, NOP10,
UBXN7, MVK, TM2D1, CACUL1, STAB2, AZIN2, EIF3D, MICOS10, MAN1B1, VAT1, RNF215, CLEC1A, UCHL1, UBFD1, GAB2, LRP1B, NLRP3, INSRR, PTPN7, TBX6, RPL23, GPRASP1, KCNJ14, ZNF251, LMX1A,
CIB4, EXOC5, EHD4, ABHD12, RABAC1, CPEB1, AP3S2, NDUFA8, GAL, NFATC2IP, MVD, UNC93A, LRRC34, RCL1, KDM2A, MAB21L2, COL8A1, STX2, SLC13A4, HOXC4, ZNF516, CCDC178, PIGT, NPR3, PSMB6,
PRPF3, LOC100132146, PARG, ING1, LIG1, WFDC8, BMPR1B, PRDX6, CDADC1, ANTKMT, SUCLG1, RHCG, UPF3A, ITGB1, SAT2, SREBF2, SCOC, SLC18A3, ALDH1A2, CNDP2, GPR139, SYNC, VRTN, WFIKKN1, NUDT18,
MMUT, CST11, EXOG, PNPT1, AP1G1, PKD1L2, OSTC, TAF12, EIF1B, ZMYM4, IFT46, SNX32, EXOC1, TNFSF8, CNTFR, SMIM23, AP3B1, PACRG, BMX, GPI, YWHAZ, IER3IP1, PSEN1, SNX22, HAUS1,
NDRG2, NUS1, TXNRD3, CPT1A, TSPAN31, PAX4, PSMD12, SMARCAL1, USP33, HVCN1, ARL8A, WDFY2, ABCC8, PIKFYVE, GYG1, SLC35B1, MAP4K5, ZDHHC2, PROS1, DNTTIP1, ACAT1, GNS, CPSF2, FN1, PTGR2,
CD46, SIGLEC9, MMAA, OPHN1, DPYSL3, MRPL19, COPS6, SHOC2, TMEM35A, CLINT1, BICD1, FZR1, FAM53C, IGDCC4, FIMP1, LRRIQ4, FAIM, LCN6, GSTO1, CHCHD4, LASP1, SARAF, C18orf32, ZFX, TBC1D5,
BCHE, ITGA11, ZC3H6, DYNC1I1, PSMD1, NKAIN3, KBTBD2, ATG14, SYNRG, VPS37B, PGD, SLC4A2, POGLUT1, BPIFB2, MDC1, H1-8, SLIT2, IFT74, LNPK, SLC35E3, INTS11, AOC2, ALOX5, ASCC1, ACTN2,
C1QTNF9B, ASAH1, HSPB1, DMAC2L, TMPRSS11F, ATG4B, SLC5A7, PMM1, SACK1E, NAGK, ZBBX, COG5, HIPK4, CCDC154, LRSAM1, NPFFR2, TMEM43, AGPAT2, SLC39A6, WDR77, ZNF786, LFNG, GPATCH2L, LCN10, RAB22A,
DEGS1, KL, SKP2, LHFPL2, TPD52L2, IDH1, FLOT2, C1GALT1C1, GPR150, GTF2B, ARF5, FOXO4, KRT32, DNAJB7, LAX1, MTOR, MAFG, KLHL14, ALOX12B, ANXA2, MAD1L1, GPR176, URGCP, METTL27, H1-2,
MAPK3, HYAL2, KMT5A, PCSK7, PCDHGB1, NTRK1, TMEM216, BANF2, LAYN, CORO2A, NPLOC4, TAFAZZIN, NRP2, KIRREL2, POLDIP2, UCKL1, MOV10L1, NYNRIN, CDKN2D, FDPS, ATP1B4, GPSM3, MRPS33, GABRR2, ANKRD55,
PNMA8B, PRR32, TBK1, PTDSS1, VPS41, ATP13A2, RPGRIP1L, CFAP36, ATF6, C5AR1, SERPINA3, ENKUR, RHOA, ALG2, NCOA7, SEC24C, REPS1, NUP98, PPT1, TRPV1, ADGRF1, CLN8, RLIG1, ST8SIA4, CACNA2D4,
BET1, UBAP2, DRC10, HOXC6, AVL9, PDE3B, YIF1A, PRPH, CLCA4, RUVBL1, TEFM, MOB4, CYB5R1, IP6K1, CIDEC, UTS2B, VSX2, COL4A2, RHOV, LRRC58, MOCS2, GGNBP2, IRAK4, RET, NUDT11,
PRDM14, PLAA, HIGD1A, IDO1, HELT, F11, SLURP1, MYDGF, PDIA5, ACSL3, CBY2, LOC728392, MMP27, PTPRA, DDX49, CCR6, TIMD4, FOXK2, ZNF773, FAM217A, UNCX, APC2, IZUMO1, HOXA3, SRP14,
NUDCD1, GPBP1L1, DHX37, SLC39A12, SPEN, GFRA3, FADS3, HDHD3, CIBAR1, COMMD8, AIF1, SLC5A6, UBE2G2, EMD, PCSK4, APEH, KRT35, NAA25, MLLT11, CRISPLD2, SPOCK2, LMO2, TMEM87B, C2CD2, MAP2K2,
ZNF688, METTL26, NEK9, RGN, RTCB, SLC7A11, KLHL18, GREB1L, DSTN, MPHOSPH8, KLKB1, HEXA, LGALS1, TM9SF2, PAFAH1B3, ACACA, EEF1AKMT1, FAM234A, YWHAE, GFRAL, DYNLT2B, RUSF1, HSPB6, NMU, TAS2R4,
CDC42BPB, ZFTA, ADSS2, TBC1D19, CCDC47, TUBB1, NOL10, LIMS1, TSSC4, RTRAF, CAMTA1, GALNT15, JAG2, SMS, NDUFAF1, SCTR, RIT2, SCN9A, GLT1D1, RACK1, MTHFD2L, EIF5, CAPRIN1, SEMA3D, IL15RA,
CXCL3, SLC38A12, AP2A2, TNS1, LRRC14, ETV3, BEAN1, PGF, SCGN, CD55, URM1, RPL12, GREM2, ACSL1, ANGPTL6, IPO8, PPIL1, MPND, KIF3A, TSPYL5, CLCN3, DISP2, CEP120, SNRNP40, IL12RB1,
DNAAF9, HOXA4, AGPAT4, SLC25A18, S100A10, PEX11B, SNX19, CDON, CST5, RBIS, CLTC, RAB2A, DCAF4, TPRG1L, MYPOP, DBH, PCDHA7, C12orf43, USP29, ANKRD60, USP5, UCK1, MTRF1L, GPRIN2, GORASP2,
EMC8, OLIG3, GGN, NUCB1, SPCS2, ADGRV1, WDR89, CLCN5, ARHGEF10L, UXT, KMT2A, DTNA, AIFM2, SNRPD3, ADAP2, SCML4, CDA, ARMCX5, NEURL4, REM1, STX16, TMEM107, RPS26, BHMT2, C1orf216,
SSR2, BIVM, CELSR1, SUPT3H, MARCHF8, NINJ1, MCTS1, OR10C1, DNAJC25, TXNL4B, PARVA, TRAPPC4, TRMT112, TSC22D2, LOXL2, IGFBP3, MPZ, FZD4, C19orf44, LOC101929469, TRAF3, CHEK2, BSDC1, EIF2S3, DENND3,
MAP4K4, ADCYAP1, SPG11, RELB, CEACAM1, FECH, SLC34A1, CACNA1B, CLTB, ISOC1, ZFP1, FUT4, FBXO31, CDC14B, HOXB3, PFN1, ARFGEF3, C20orf96, SLC9D1, F7, PFKFB3, TM4SF4, IHO1, ZIC3, CD3E,
HNRNPC, FOXI2, SCRIB, RAB7B, CHMP2A, CENPP, TEX11, NDUFA7, MAVS, IKZF2, GNAI3, RAN, ATE1, TYMP, FGFR3, EIF3K, AMN1, SPINT4, XPNPEP2, RCN2, PLEKHM1, TSHB, A2M, SLC6A15, MYO7A,
FAM120A, PENK, HOXA5, UTP14A, EP300, ABCC9, LMO4, PTBP2, TTC33, ACLY, LAPTM4B, PLEKHB2, RHBDF1, FAM170B, PTPN9, UBXN11, COG7, LRRC14B, CYTH3, DAO, IQCF5, DNAJC9, GHR, TARM1, P4HTM,
CFAP43, BARX1, SPATC1L, DNTTIP2, ID1, POR, PPIL6, FAM170A, COP1, GEMIN5, CBFB, ADGRG4, HMGCLL1, CELF4, ARL14EP, CLDND1, AGBL1, RCAN3, SYCP3, LTN1, RAC3, RAB3A, MSGN1, KCP, KLF1

Low expression (578):
MED27, LMBR1, INCA1, ZCWPW1, GYPC, TEX13A, POLR1G, KMT5B, NPEPPS, TMEM168, NXT1, DARS2, CDC42EP1, TMEM71, OR1B1, JADE1, KIAA1191, NONO, AIRIM, NUP42, FMO2, DCAKD, ARAF, ASPH, LTV1,
NABP2, CD86, ACOXL, RHOU, TMEM174, PADI6, SACK1G, SCLY, MELTF, AMACR, KRAS, UPB1, KDM3A, YIPF5, MMADHC, AGXT, BROX, KCNK10, ALDH3A2, ISCA1, RNFT1, ABRAXAS1, GAST, COMMD3, COG2,
BHLHA15, SNRNP70, BCO1, APIP, ANXA13, AZGP1, DEGS2, ZNF169, HRAS, CORT, MRPL36, PLCL2, RNF180, ALG8, MMP12, NUDC, MEGF6, B3GNT3, GAL3ST1, ECHDC1, RMND1, EMC3, REXO2, CTSA, FGB,
SLC15A2, MCOLN2, PROM2, TUBG2, CHAC2, STIM1, COASY, MRPS31, BTBD6, TAGAP, CENPM, ITGAV, CDK12, PDC, UPP2, TDRD3, CYP3A5, PLEKHF1, DENND1C, CCDC198, C17orf58, MPRIP, GBP7, MLYCD, DNAJB11,
UBE2I, ZNF275, LEMD2, WDR26, CALHM2, C6orf47, WDR45B, GNL3, XCR1, SPRED1, CD40, TMEM161B, CBX2, RNASE12, UBP1, RMI1, SAR1A, STAMBP, DAP3, XXYLT1, NIPAL2, PHLDA1, R3HDM2, MRPL30, SLC16A9,
TERT, HGFAC, NEIL3, LITAF, ZNF473, TMT1B, FLCN, ELL, KRT13, LIPK, MRPS16, GGT7, FAHD1, ZFAND6, ACP2, ZNF436, ING2, TSSK2, LMCD1, RCE1, MICAL2, ACSS1, EDF1, LYRM2, NLE1,
EPHA5, TRIM40, UBL7, CGRRF1, BPIFB4, SYS1, HEATR1, C1QTNF7, NCBP3, NTMT1, UBE2H, PLPPR5, ARHGEF2, PRKRIP1, MPG, SLC39A13, BANK1, CHP2, CNOT10, MTFR1L, AJUBA, MCCC2, FBLIM1, POLE3, ANXA10,
KRIT1, ZPR1, WASHC3, ABRA, CCNB1, POGLUT2, CAAP1, NANP, VCF1, GNB1, LUC7L, APPBP2, MED13L, MYF6, AMBN, APOC4, BLOC1S3, CTC1, MAN1A2, MTIF2, PAFAH1B2, PSPH, ENOX1, C9orf78, CLIC3,
XPO1, TLCD4, BORCS7, DHX32, FANCI, RRP7A, IRAK1BP1, MAK16, SH3GL2, B3GAT1, SH3RF2, GTF2H1, CCDC110, C11orf96, FAM20B, ZNF644, ARHGAP45, IL1RAP, C6orf62, TMC8, HNRNPLL, VSIG4, FAM167B, PLA2G2E, PEX3,
SRRT, GGA1, CFAP95, C11orf24, AEBP2, PHAF1, CORO1B, MAD2L2, CPT1B, NOP16, GPR34, FNDC7, FEZF2, PTPRN2, SMPD2, PRPF19, TRAFD1, INTS4, SMPD4, MADD, ZCCHC9, WIPF1, ERN1, CD7, GFOD1,
UHRF1, XRCC6, CORO1A, NFE2, RPAIN, CCDC158, TMEM17, TMEM116, LDHC, RGMB, MOCS3, VPS37C, OR4B1, ARFGAP1, ARFGAP3, PRR14L, ARG1, RITA1, CREB3, SSR3, POFUT3, REEP3, TARS1, ZNF287, RRH,
CAND2, LOXL3, F3, ENAM, TRIR, ISG20, YIPF4, ENG, CCDC157, SDHC, C15orf40, NRAP, HOOK2, SHMT1, NUDT1, MDFI, BSPRY, MTG2, AKAP10, DGKK, MICOS13, PLSCR1, DDX41, FUBP1, GRAMD1A,
SH3BP2, KY, VMAC, ANAPC1, GAMT, MEF2D, TAF3, GPAT2, DHX34, TUFT1, BKGD, SPP2, SMTNL1, CWC15, UBE2M, LIPN, ATP6V0D1, E2F1, ASPNAT, LTB4R, TRIT1, FBXO32, ZNF14, MAU2, GLE1,
RPA3, GABRA5, ERCC3, TRMT10C, BLK, MRPL16, IL2RA, CRYBG1, RPS15, PKM, ABHD16A, GSTM5, METTL25B, HOMER2, TUBGCP5, BCL2L14, ECT2, COMT, AGPAT1, TRAPPC14, C3orf62, CIMAP2, BMP15, FAM171A2, ZC3H12A,
TAOK1, SUZ12, VPS37D, DNASE2B, NCK2, DYNC2LI1, DGAT2, RIN1, PAPOLG, PHF14, EIF3L, UNKL, MISP, KRT5, FANCD2, NUDT2, VTI1B, MTARC1, ZC3H18, RNF122, ZNF143, MTARC2, ITGB7, SIGLECL1, AASDH,
OR2T1, PSMB8, USP37, SPRR3, EXOSC7, NOX4, BRK1, NARF, BCL2L13, RAB24, IP6K3, CTSF, EIF4E3, SERBP1, ZDHHC4, ZMYND11, PRR12, DPAGT1, HSD3B2, S100A1, EBI3, CIRBP, NUDT9, WIPI1, MED13,
CXXC1, HAUS7, AADAT, PUM3, ABHD13, ZSWIM1, GIN1, ARF6, WDR37, POLR2H, BRIX1, TMEM132A, EGFL7, POLE2, TXNDC11, METTL22, SETD4, GUK1, BNIP2, CDC23, WDR48, TIA1, EXOC3L4, PPP6R1, FABP3,
IGF2BP1, RPE, CDK5R2, SDS, SBDS, LRRC2, SULT1C2, UCHL3, KCNK16, HMG20A, AUP1, APBA3, FAM110A, RABIF, ATP1B1, PANK1, GSX2, CDPF1, GLB1, HNRNPDL, PLA2G1B, ZFP28, TGM4, CKAP5, KBTBD4,
THOC3, AVPI1, ATG10, PHF23, IL18, MAST3, AAMP, ACAP1, DYNLRB2, OXSM, ETV2, DHRS11, EDC4, FAM32A, PPL, PRPF38A, MATR3, BOD1, FAM241B, SENP1, MUC20, GAPVD1, IRF2, ST18, CCDC22,
METTL5, RBM48, RNF43, DCTN5, CNIH4, TOR3A, DSN1, COX7A2, C1RL, AMZ2, SHOC1, ELP6, GABRB2, AP5M1, HEPACAM2, HAUS5, RAP2A, G6PC1, EDAR, ANKK1, BZW1, ALKBH8, ELAPOR1, FGG, CYB5D2,
CD247, A3GALT2, NOP2, BRIP1, EIF3M, TFDP1, CDX1, DHX33, LRRC3B, RAB17, CHTF8, GNL1, TMCO6, LACTB2, PHF10, SNTG2, XAB2, NSF, MED22, MAFB, CHPF2, PDE6B, ORC1, EPHA1, CA4,
RBM12, ARCN1, NUDT3, GCA, ANKRD40, RNF8, MTMR4, CHAD, SPATA6, CDC42SE1, PER1, SCAMP4, CTDSPL2, PALM, DISC1, NSUN2, IDO2, TSC2, UBR7, WDR74, MYO1A, EPS8L2, SPMIP8, RIPOR1, MAF1,
RNASE1, SLC25A42, ALAS1, KANSL1, CDK17, ZFP90, WDR91, FCRLA, NUSAP1, MUC6, TBCK, TACC3, UNC79, SERPINB4, KTI12, AKAP1, TIMMDC1, PHTF2, EDN2, TSPYL1, NOL4L, GATD1, ASPRV1, CPT1C, PDE4DIP,
TRIM17, DNASE1L3, KLHL38
